Organism: Homo sapiens
Source: miEAA, NPInter mature

microRNAs (2):
- hsa-miR-367-3p
- hsa-miR-218-1-3p

microRNA set: ILF2P1
